monocarboxylic acid biosynthetic process (GO:0072330)
Caenorhabditis elegans, WormEnrichr library GO Biological Process AutoRIF Predicted zscore

Set type: genes predicted for the term from their co-expression with genes already linked to it

Genes (199):
C09D4.4 age-1 vps-16 nmy-2 lrp-2 nhr-20 nhr-66 pdtf-1 F26G1.1 bltp-2 num-1 clk-2 unc-26 crml-1 T14B4.1 mbk-2 sax-2 wnk-1 inx-7 gex-3 marc-6 F56C9.10 ZK688.5 ZK524.4 mtm-5
sup-17 athp-2 F46F11.1 R05D3.12 epg-5 gop-1 tbc-9 rbc-2 lag-1 wdr-20 T16G12.6 scpr-1 cip-2A F23H11.2 F55A12.5 ztf-18 C36B1.9 kin-18 tex-2 vps-8 ints-1 cec-10 dhc-1 plst-1 wdfy-3
T11G6.5 ehbp-1 atl-1 ttc-17 pdzd-8 him-1 pezo-1 sqv-5 sin-3 zfp-1 trpp-8 unc-40 sax-7 nfyb-1 zer-1 trr-1 tftc-1 npp-6 apc-17 sec-5 C18H2.2 mtk-1 algn-9 mrck-1 cbp-1
vps-18 sdc-3 hecd-1 T24B8.7 fhip-1 plx-1 ilcr-2 ssl-1 dcap-2 rrf-3 dcaf-1 rtel-1 ulp-4 eat-3 dnj-8 maco-1 C06A5.3 M02E1.1 ints-2 xpo-3 F28C1.3 gei-8 F39C12.1 let-765 hgap-2
daf-15 daf-1 dgk-4 rme-8 vab-1 ztf-17 let-23 cmtr-1 ric-7 rict-1 rbc-1 suco-1 cash-1 ced-5 pld-1 let-711 grk-1 tat-5 usip-1 C32D5.10 ztf-8 prp-8 daf-2 sel-2 ten-1
glp-1 atf-7 psme-4 rbr-2 usp28 met-2 lst-6 baz-2 lin-59 fbxl-3 zyg-11 dis-3 rin-1 Y32H12A.8 F16A11.1 ubr-1 vav-1 npp-12 mtm-3 rabx-5 B0511.12 vps-11 npp-14 mig-38 vps-54
F47D12.9 tol-1 nhl-2 ppk-3 vps-13D usp-46 T10D4.6 lat-1 phka-1 depd-5 tra-2 egl-27 nfi-1 brf-1 gls-1 gon-4 sur-2 rde-1 F54B3.1 mtm-1 dip-2 mask-1 kin-4 pqn-87 pole-1
trcs-2 ubr-4 K06B9.4 fnip-2 ced-7 let-363 ptc-1 pek-1 rme-6 nhr-4 ikke-1 rig-4 snx-27 aka-1 ubr-5 viln-1 T05H10.1 nyn-2 F45F2.10 trpp-9 F09E5.10 snx-13 csk-1 gldi-3
